Drug targets in DrugBank (Homo sapiens), drug, status and target genes

Amylamine (experimental): PRSS1
Benzo[B]Thiophene-2-Carboxamidine (experimental): PRSS1
Bis(5-Amidino-2-Benzimidazolyl)Methane Ketone (experimental): PRSS1
Bis(5-Amidino-2-Benzimidazolyl)Methane Ketone Hydrate (experimental): PRSS1
Bis(5-Amidino-2-Benzimidazolyl)Methanone (experimental): PRSS1
Bis(5-Amidino-Benzimidazolyl)Methane (experimental): PRSS1
Bis-Benzamidine (experimental): PRSS1
CRA-9334 (experimental): PRSS1
CRA_10433 (experimental): PRSS1
CRA_10656 (experimental): PRSS1
CRA_10762 (experimental): PRSS1
CRA_10972 (experimental): PRSS1
CRA_10991 (experimental): PRSS1
CRA_11092 (experimental): PRSS1
CRA_16847 (experimental): PRSS1
CRA_17312 (experimental): PRSS1
CRA_17693 (experimental): PRSS1
CRA_1801 (experimental): PRSS1
CRA_1802 (experimental): PRSS1
CRA_23653 (experimental): PRSS1
CRA_9076 (experimental): PRSS1
CRA_9678 (experimental): PRSS1
CRA_9785 (experimental): PRSS1
Cyclotheonamide A (experimental): PRSS1
Imino[2-(2-oxo-1,2-dihydro-3-pyridinyl)-1H-benzimidazol-5-yl]methanaminium (experimental): PRSS1
N-Alpha-(2-Naphthylsulfonyl)-N(3-Amidino-L-Phenylalaninyl)-4-Acetyl-Piperazine (experimental): PRSS1
N-Alpha-(2-Naphthylsulfonyl)-N(3-Amidino-L-Phenylalaninyl)Isopipecolinic Acid Methyl Ester (experimental): PRSS1
N-Alpha-(2-Naphthylsulfonyl)-N-(3-Amidino-L-Phenylalaninyl)-D-Pipecolinic Acid (experimental): PRSS1
Nalpha-(2-Naphthylsulfonylglycyl)-3-Amidino-D,L-Phenylalanine-Isopropylester (experimental): PRSS1
RPR128515 (experimental): PRSS1
RPR131247 (experimental): PRSS1
RWJ-51084 (experimental): PRSS1
RWJ-56423 (experimental): PRSS1
ZK-805623 (experimental): PRSS1
ZK-806711 (experimental): PRSS1
Zinc;[amino-[2-[[5-[amino(azaniumylidene)methyl]benzimidazol-1-id-2-yl]methyl]benzimidazol-1-id-5-yl]methylidene]azanium (experimental): PRSS1
Zk-806450 (experimental): PRSS1
[(1-{2[(4-Carbamimidoyl-Phenylamino)-Methyl]-1-Methyl-1h-Benzoimidazol-5-Yl}-Cyclopropyl)-Pyridin-2-Yl-Methyleneaminooxy]-Acetic Acid Ethyl Ester (experimental): PRSS1
[4-(6-Chloro-Naphthalene-2-Sulfonyl)-Piperazin-1-Yl]-(3,4,5,6-Tetrahydro-2h-[1,4']Bipyridinyl-4-Yl)-Methanone (experimental): PRSS1
[4-({[5-Benzyloxy-1-(3-Carbamimidoyl-Benzyl)-1h-Indole-2-Carbonyl]-Amino}-Methyl)-Phenyl]-Trimethyl-Ammonium (experimental): PRSS1
